# Vdr

Organism: Mus musculus (genes given as human orthologs)
Source: Harmonizome dataset JASPAR Predicted Mouse Transcription Factor Targets 2025
Set type: transcription factor
Association: target gene-transcription factor associations predicted using known transcription factor binding site motifs
Measurement: association by computational motif search

vitamin D (1,25- dihydroxyvitamin D3) receptor. This gene encodes the nuclear hormone receptor for vitamin D3. This receptor also functions as a receptor for the secondary bile acid lithocholic acid. The receptor belongs to the family of trans-acting transcriptional regulatory factors and shows sequence similarity to the steroid and thyroid hormone receptors. Downstream targets of this nuclear hormone receptor are principally involved in mineral metabolism though the receptor regulates a variety of other metabolic pathways, such as those involved in the immune response and cancer. Mutations in this gene are associated with type II vitamin D-resistant rickets. A single nucleotide polymorphism in the initiation codon results in an alternate translation start site three codons downstream. Alternative splicing results in multiple transcript variants encoding different proteins. [provided by RefSeq, Feb 2011] (NCBI Entrez Gene Database, 7421)

Genes (2395):
SYCP3, PRAMEF7, SPIN2B, VN1R5, MSANTD5, DEFA6, H2AL3, FBXW12, PRL, ZNF34, CWC22, OR5P2, CLDN34, OR8K3, ALYREF, OR5B3, CYP3A5, MRGPRX1, EIF1AY, OR4C15, CDC5L, ZNF429, OR2AG2, KRTAP4-5, IFNA7,
KLK1, SSX4B, RNASE3, MAGEA10, OR8G5, ZNF780A, RDH16, SERPINB9, SLC22A9, PRR23B, SERPINA3, PRSS2, TAS2R14, POTEA, APOL3, VN1R4, GZMB, OR4B1, KRTAP13-3, H2BC13, SIRPB1, SPOP, KLRC1, OAS1, S100A8,
CD300LF, TCL1B, CSTA, OR4A16, KRTAP4-3, OR2T5, HSD3B1, TRIM43B, SPATA31H1, FAM9B, UGT1A7, GBP6, OR2H1, OR5H15, SULT2A1, SERPINA1, AOC1, SEMG2, OR5AN1, CYP4F2, ADAM20, C1R, LOC107987479, NPR2, CES2,
PDPK1, PCDHB5, GSDMA, H4C15, MAGEB6, BCL2A1, OR8H3, OR10A3, SERPINB6, BCL2L12, SERPINC1, SERPINB3, SGPP2, LIMD1, MX1, ZNF260, ACOT1, TAAR8, AMH, GSDMC, OR7G2, SPINT4, CYP4F12, LY6S, SPATA31F1,
KHDC1L, OR4C46, MNDA, MYO1E, REXO2, OR5T2, CD209, HRNR, MOCOS, TBC1D13, GPNMB, LRFN3, OR14C36, SEC14L3, ZNF892, FPR2, OR5K3, MS4A6A, PHKA1, ORM2, OR5AL1, ANG, OR52A5, FTL, OR10AG1,
KRTAP10-11, SERPINB1, CES1, CLEC4C, OR4C45, JPT2, MC1R, PHF11, ZNF845, OR5K4, CELA3A, SLC17A7, OR51F1, SPMIP2, STK4, GALP, OR4S2, OR4X2, GDE1, PRDX5, KRTAP5-2, OR56B2, BPGM, RGN, RTKN2,
TH, NLRP1, SHROOM1, TRIM6-TRIM34, VSIG1, MMD2, CLEC2D, CTU1, OR7G1, VAV1, TMEM33, IFT70B, GPRC6A, TM4SF20, UCHL3, SLC38A1, KRT33A, PZP, ANKRD44, VAV3, OR7A17, TRIM5, OR51Q1, ZNF775, BRCC3,
TPGS1, GLYAT, CERS1, CDK2AP1, KRTAP3-3, SPAM1, BOLA1, PLSCR1, FZR1, RNASE12, ALKBH7, DMTF1, MEN1, TEX13D, VPREB1, FGG, TEX19, NANOS3, IFIT3, SERPINA2, OR2Y1, ZNF724, JKAMP, CCL21, UPK3B,
SELENOK, MSN, ERVFRD-1, NLRP4, VMA21, AIFM3, ARPC1B, ATAD2B, ZBTB12, LGALS3, TMPRSS9, OR5AC2, FGL2, SCAF1, TMT1A, OR14A2, DSG1, YLPM1, CHDH, IL17RB, PCYT1A, OR10AD1, ZNF865, SAXO5, SNRPA1,
EPHX4, C4A, ELK4, WSCD2, ATP5MGL, NDUFS7, ZMAT2, DDAH2, ALKBH5, ACAA1, KCNE4, ABCB11, KCNMB3, MAPRE2, CSRP1, CIROZ, STX7, TOLLIP, PXMP2, PBLD, SPATA3, KCNV1, FASN, NPPC, TINAGL1,
ARHGEF26, PDGFC, OR2W1, LHFPL3, TRAF3IP3, OR4K15, TCP10L, CYP2A7, INIP, CSNK1E, HAVCR1, CXCR2, STK25, GAD1, OR4C6, NAT8, SLFN5, UBE2Q2, CCL27, OR52N2, RPF2, PAM16, OR2W3, MCOLN3, TP53INP2,
MRPL40, SPATS2L, APLNR, ZC3HC1, TMEM259, POSTN, ATMIN, OR5T3, TNNI3, RIMS4, CD163, BTBD2, HAS3, TSTD1, CNOT6, ADGRG1, ERMARD, NIPSNAP3A, NDUFS6, MRPL36, RPGRIP1, LRRC37A2, TDRD12, DEGS2, OR2A1,
TMEM210, OR4C16, DIDO1, TRAPPC3L, SEC14L5, PHTF1, SCARF2, ECRG4, CRIPTO3, IFNL2, SPTAN1, AADACL4, DEFB4B, GBE1, EPCAM, WDR5B, CCDC17, HBQ1, SEMA4B, CS, ADORA2B, ZNF233, CBR1, CCR1, OR5A1,
MTIF2, FBLN1, IZUMO3, ABCB4, TMPRSS7, SCARB2, OR5M9, TCEAL6, TCF7L2, RAB33B, SHISAL2A, CDH19, SLCO1A2, LEPROT, CPXCR1, ITIH3, BLOC1S6, FAM246A, DNAH7, TAS2R46, POLG2, CDH17, CLCA4, PPT1, LSM14A,
NOL6, S1PR3, PHAX, SLFN12L, MINDY4, CAPZA1, RAP2B, LOXL2, PRKAG3, ZNF638, FAM168A, SLC6A20, DCTN5, PALB2, TNFRSF10D, CALML3, PCDH10, ACP4, OR5W2, OR52B6, OR1J4, CTBS, FAM217A, ZFAND4, TAS2R39,
RBMY1D, TPPP2, PINX1, CCDC120, HLA-DMB, XRCC5, CERS2, CIMAP1A, KPRP, KCNH8, NDUFAF4, PSEN1, BUB1B-PAK6, SPAG4, RIPOR2, SPACA3, OR8K5, OOEP, REG1A, DHDDS, HMG20A, NPY1R, CAPZA3, PLCZ1, AXDND1,
MYH7, DBI, OR2AJ1, PTPN9, RFT1, SYCP2L, SYT12, WHAMM, HOMEZ, CFAP107, ARTN, CATSPER4, TNFSF13B, OR8D2, POLR1D, YIPF3, AGMO, AKAP5, KISS1, GOLT1A, CALCOCO2, CCDC106, CTLA4, OR6C6, H2AC4,
ADGRG6, SRRM4, XPNPEP1, PNLIPRP2, MRPS2, SRP9, OR11H4, OCIAD1, PCDHA11, PTER, OR56B4, KLK6, LIMS2, FAM151A, DNASE2, DUSP21, PNKD, PTTG1, FRMD8, TUBA3C, NIT1, PFDN2, UBL4A, OR5D18, NEIL2,
PABPC3, ALPP, GPR152, RAMP2, CHST7, FGFR3, GBP4, SLC15A1, KANSL3, DEGS1, SBDS, EIF4E, MAGEB2, FNDC9, STMN2, NDUFAB1, CRHBP, LYST, BPIFC, NEU4, TNFRSF4, SYTL5, GRM8, TSPAN3, DESI2,
YPEL1, RFC2, PPP1R2B, FAM237B, MRPS34, CISH, TBATA, SLC17A8, SNX17, EIF2B4, GMFB, HGD, GMNN, VTA1, OR5B12, HCLS1, NIFK, ETNPPL, ADAT3, IAH1, FLVCR2, PHC2, REG1B, SP8, GCNT3,
MEIOB, LIN9, HSF5, RPS6KL1, SASH1, GJD4, MC2R, ACOX2, MUC5AC, USP9Y, ACE2, CHRDL2, PDGFD, PKHD1, SPATA7, FGF12, MARS2, PABPC1L2B, TCEANC, SPCS3, GNGT1, XKR9, GALNT11, NLRP10, RNF151,
RTP3, OR10W1, CACNA1A, CASS4, CD59, DHRS4L2, RAB4A-AS1, ACVR1, ITPKB, UPP2, TMEM92, SEMA4G, GPR4, OR1F1, PCNX4, KANSL1, NDEL1, MEIKIN, MDGA1, PYROXD1, TREML2, ZC3H10, BGLAP, CORO2B, COX5B,
TBC1D19, LYPD4, DMRTC2, CSTF2T, MMEL1, PXDN, SYTL4, EDEM2, ZNF821, TIMM50, CRISP3, EVC, CCDC62, FGF5, SPATA13, DKK4, DKK1, LDLRAD4, MRPL53, CPA4, OR52N4, GSG1, TMEM267, JOSD2, CRACR2B,
PTPN6, ADCY8, XKRX, TMC4, RORA, CXCL10, ZSCAN26, THOC2, OR9I1, MAZ, ERO1A, CD1D, TMEM65, MICA, GPR34, TCAF2, SULT1B1, GDF15, FAM177A1, TRMT10A, OR8G3, CCDC30, DYTN, LCK, FAM236B,
AICDA, ING4, NOTCH2, CYFIP1, TRRAP, RUSF1, ADAM21, CFAP161, LYNX1, IDI2, CHRNB4, GTF2H2C, KPTN, UGT1A3, PRR27, SAMD7, MT4, TEKT1, CMC4, NLRP9, SNX21, L1TD1, TRIM66, MAP4K5, AKR1B10,
POT1, TTLL4, NDUFAF1, MYCN, SLC5A9, NCR1, B4GALNT1, CEP112, FOXN4, POPDC2, ITGB4, IL36G, CD48, PLPPR5, GPR63, MED12, SNUPN, P2RY14, DDX19B, GPR55, NUP50, OSMR, ACOT9, TMEM179B, FGFR1OP2,
SCOC, USP11, TSPAN32, HSPA1B, MTPAP, RAET1G, SLC17A3, OR2D2, CD36, CCDC136, TRIM47, GGT5, TRIM44, ACRV1, SLC45A2, PCOLCE2, ANO1, DNAJC18, ACOXL, TEDDM1, GEMIN2, SFTPD, CTHRC1, PSMB11, OR7E24,
MRPL24, DNLZ, WDSUB1, EXOSC6, AHCY, CYP19A1, CACNA1D, YPEL4, VMO1, OBP2B, SLC30A8, PPM1A, DOP1A, TTC38, JUND, H2AC21, LILRB5, STK35, CCDC83, PCDHGA12, DNAAF6, EPS8L1, GALNTL6, HEXIM2, TSKS,
OR52M1, RUNX2, XCR1, MSRB1, NOL8, CENPP, FAAP100, HAUS7, ISOC2, KCNH7, DSCAML1, ARL13A, LRP6, DCST1, SF3A3, SMLR1, RGS6, CD300LD, CTTNBP2, SLC25A10, LSM4, XBP1, SACK1E, USF1, AVPR1B,
CHGA, GXYLT2, SAP18, AZIN2, SECTM1, TMEM140, GSTP1, PRKD2, FDX2, OR4Q3, OR6S1, LRRC61, HDX, TRIM14, WDR20, ASIC3, TEX9, CST3, SLC28A2, TMIGD1, OR2AP1, TNFSF8, ACAP1, GAL3ST3, KLRB1,
CLCA2, TRPC5OS, HSP90AA1, ATF6, HESX1, TMC5, MAP3K19, RBM33-DT, ALDH1L1, IFIT2, TYW2, NUDT14, FRG2C, OR10X1, H2AB2, SMTNL1, DLG1, XRN1, TTPA, CUL2, MRPL34, OR9A4, PHF19, QPRT, VWA3B,
DHCR24, PPP4R3B, SGK3, RNASE10, SLC39A8, PEX19, MINPP1, NPHS1, AXIN1, SPNS1, ADCYAP1, QTRT1, MAPK1IP1L, ARFIP1, OR5P3, ARHGAP9, MCTS1, C1RL, MFSD6L, EHD2, KIF2B, FIGLA, TAF1B, CISD3, URGCP,
SRGN, SLAMF1, ACR, CACFD1, KMT5A, CMTM6, CCDC174, CNTN3, CSN1S1, UROD, MOSPD3, OXCT2, SUMF1, OR2AK2, GPX3, THNSL2, EPHX3, DEFB128, TRPC1, VWF, RASGEF1B, PRDM14, DNPEP, ZCCHC4, HOXB5,
FTSJ3, SLC12A6, CABCOCO1, S100A3, RPS27L, SMPDL3A, APOL6, CT45A10, FGFR4, TMED3, IPO13, DNAH3, ST20-MTHFS, HLA-DQB2, SULT1C4, NDUFB6, MYOD1, ADAMTSL1, SLC11A2, ERLIN2, SHBG, CIC, VPS72, SLC39A5, MAGIX,
ADD2, ATP1A4, SLC9A1, SLC25A39, SLC24A4, SLPI, DPEP1, SMCO1, HSD17B8, ATF6B, AP2B1, PCP4L1, ADAMTS7, CHRNA2, BRK1, BIK, GIMAP5, LMNTD1, ACKR4, PID1, CFL2, CCND3, FADD, TMEM260, IGFBP4,
ARHGAP8, MICU2, SLC12A1, CPT1C, ALDH3A2, TMEM94, MAP3K21, ACMSD, RNF8, UNC13D, PHACTR3, SKI, ENTPD4, QRFPR, MYBPHL, CHRM5, NHLRC1, HTR7, SRPK3, HAVCR2, SMIM20, ZMAT4, PVR, TTBK1, ZNF691,
OSGIN1, MRPL30, ZCCHC12, SPON2, OR51I2, IL17RC, MTRES1, COPS3, CHRM4, MMP1, DMRTA1, SLC18A3, UTP14C, PDZRN4, DOCK1, IGSF9, PTPN21, STARD8, OR9G9, F2RL1, UNC13A, FGGY, ERH, ERICH6B, OGFOD2,
PRSS51, SLC22A7, CALML5, PTPRU, YY1AP1, ANGPTL4, CRX, CCKAR, BCL11B, ACAP3, CIROP, PEX39, TROAP, KCNK6, GPR141, PPP6R2, PMP2, COQ5, TMEM39A, SMUG1, PAFAH2, ABCB8, UBE2E2, KDM4C, CTSG,
GNA12, SPSB2, TMEM270, DCTN2, CCNDBP1, CD244, UBTFL1, DRD4, PDE5A, PCDHGA10, OR2A14, PUM1, UCN3, PPFIA4, TTC6, LINC02610, SKA1, ZNF394, METTL16, PLA2G1B, AKT2, ITK, OR6C70, SCN4A, PATL2,
EPHX2, TMPRSS11F, ACOT6, C1QTNF5, TERB2, PRELID1, OR6B3, HEATR3, PYCR2, SLC9A8, PROSER3, HSPB6, GPSM2, MRPL13, NLRC4, CCL23, SERPIND1, SLC7A4, TRAF3IP2, CISD2, TMEM160, LRRC4, CCL24, TMEM53, ABCA13,
GUCA1B, ARMH1, CTSH, AK4, ICE2, NEIL3, PFKL, DOC2A, SLC30A3, RBBP8, RPP30, DNTT, OLFML1, ABHD16A, LAMTOR5, ADGRG7, BICRA, OSBP2, PYCARD, MCM7, FUCA1, DMAC2, RMND1, GSTM3, MYH3,
DCPH1, ZNF367, ZNF672, CCNI, MAFK, CPSF3, TGFB2, RNF216, GGCX, KCTD14, DALRD3, THY1, GPR17, TTLL8, CILP, ZCCHC24, MC4R, KNG1, SCAMP4, PALM, RAPGEFL1, PPP1R13L, FBF1, CPSF6, SELPLG,
SF3B4, POLR1G, UGGT1, TMC6, TMC8, AGL, PPM1D, ANKDD1B, LMBRD1, PEX16, LCAT, BCL10, LARGE2, ANKRD45, ACTR6, SPMIP9, CCDC25, PEX26, CMAS, TMEM106C, POLH, XPO5, ITPRIPL1, GOT1L1, CDCA8,
AGTR1, TSR1, DFFA, NAA15, DCUN1D1, SGO1, ARHGAP6, RNF26, CTXN2, TBCD, HCN1, RABEP2, RPS7, PNPO, GPR149, POU3F3, PRR7, IL1B, SLCO2A1, EXOSC4, ZNF641, EQTN, UFM1, ITGA2, SLC26A5,
NIF3L1, AK2, ARMCX3, PPIL3, CYP27A1, MTFR1, SH3TC1, KLHL5, IZUMO1R, CEACAM19, TADA2A, MAPKBP1, LCN8, PNISR, OR52D1, ATL3, BECN2, PIK3R4, GORASP1, TTC21A, ERRFI1, MYH14, TBXT, TAC4, OR10A2,
TMEM236, SUCLG1, INTS6L, FBXL19, RWDD2B, ABCD2, CTDSP2, ATG5, OR1S2, OR2I1, EXOSC2, SSPN, TUFM, DAB2, SLC6A19, TRAPPC4, FXYD1, SIAH3, PLEKHS1, KCNK18, NPRL3, ZNF770, TECPR2, TCP11X1, PKN2,
MON1B, CINP, LOC112694756, PHLPP1, CHAF1A, GGH, RFLNB, AOC3, NISCH, SLAMF9, CNOT7, LYL1, OGT, IFT46, ARCN1, THEMIS2, POM121, WIPF2, RAD51, PIKFYVE, SLC1A7, NMBR, TRPV1, RPS2, EPN3,
MYPN, MED10, VHL, CEBPE, CCDC134, MRGBP, TRIM13, KDSR, COIL, TMPRSS2, CCDC78, SLC6A16, ACBD3, CETN1, TSEN2, SLC37A4, GRAMD1C, FMO4, CASK, DEFB136, TMEM120B, ITPRID2, UNC50, RAPGEF5, COA5,
SNTB2, PLIN5, NOM1, TMEM139, GPATCH3, PLCG1, SLC61A1, AQP8, VPS39, R3HDM2, UMODL1, GFPT1, PDS5B, SPEF2, HYAL4, YIPF2, TIMM29, CTDSP1, NELFA, SPPL2A, CNNM4, B4GALT7, OC90, PDZD7, SEC23B,
H2BC4, GATAD2A, GCLC, KCNQ2, SEC14L4, DDX27, GDA, SPINT1, MPP4, NAGS, F2RL3, OR8J3, ADGRG4, NRIP2, CLEC4D, IL22, IL2RA, FAM111A, DOHH, ZFP62, SPINK4, PPP2R2D, RNASEH2C, LRRC74A, ANGEL1,
CCDC12, SHLD1, DYNLT2, FBXO15, THAP1, STRIP2, ZNF605, YEATS2, RWDD3, USP24, PACSIN1, PITX3, TSC22D4, SRSF1, ATP6V1E1, CD37, WSCD1, SLC25A19, AWAT1, TTC23, VAC14, SLC25A28, GPBP1L1, CFAP92, SAMM50,
WASH8P, ACOX3, NCMAP, OTOP2, GPKOW, PADI2, RC3H1, RTL8C, LY9, MORC1, LZTR1, HASPIN, PLAAT5, PRMT3, HDAC11, DGKB, MAP2K7, TIMM17A, IL1RAPL2, GATA6, ARMH2, DLX2, LRRC15, CPVL, ANGPTL2,
MAP3K8, PGM2L1, PPP1CA, KASH5, DEFB131B, NEK1, TTI2, GABRG1, ATP6V1F, UBL7, GPATCH4, GRIA1, MASP2, COQ4, DDX55, PPP4R3C, ACAD10, IKZF3, RUMY4, SH3D19, HPGDS, IL21, MIER1, LRRC32, CLPS,
OR4E2, CLTRN, CD7, F13B, CEACAM20, OTC, ITGB1, SHMT1, TNNI2, CLIP4, HAO1, SMPD2, SLC5A7, OR51B6, HADH, SLC4A1AP, KCNA2, ATG4A, B3GNT9, DEDD, TGFBR3, OR10Q1, TRAFD1, ZNF76, LRRC9,
SCO2, STX18, GPR26, EDC4, PRR15L, PKDREJ, ANXA2, COL4A4, COL4A3, PRELID2, CTSS, CLN5, ZUP1, EGFL6, PLCB4, CEBPZOS, IARS1, B3GAT3, CHIA, FILIP1L, SLC38A5, CAVIN4, POU2AF2, GFI1, SPACA7,
KBTBD12, EPGN, HEYL, ASCL3, CDX4, TMOD3, RPUSD1, CHTF18, LRRC17, SH2D1A, HEPACAM2, PRKCQ, VPS50, AGBL3, SCAP, TMEM213, ATXN7L2, ID1, BTAF1, OR4N5, OLFM3, CHMP7, CSRNP3, PHOSPHO2, CFAP210,
DCAF17, EZH2, PCDHA9, RACK1, PDE4B, RMDN1, ABCB1, POLR3B, GABRA6, LAMB3, PTCH2, CLEC4E, SDSL, OR7C2, TTI1, RPRD1B, TTPAL, RPEL1, SCGB3A2, DAGLB, SKP1, CCDC146, GSTA5, COQ3, SMIM40,
SCAND3, GATC, PAIP2, TRIAP1, CYP4F8, TRPC7, NIN, HOXA4, OSGEPL1, RIMBP3C, IL12RB2, CHCHD2, CNGB3, CLCNKA, RNF32, ZBBX, VPS8, APOA2, PCK1, KCNJ8, ATXN2, ZSWIM8, KIFAP3, PSMA8, B3GALT2,
SCN1A, NDST3, INS, OR4C3, MTFP1, PRNP, DNAJC8, SLX4, EXT2, PFKFB4, FIGNL1, BRSK1, BZW1, SLC17A4, RCAN1, CCL17, ITPKC, UXT, CYLC1, KIF5B, H1-3, POC1A, LCP2, ARHGEF38, RAG2,
CADPS2, FGFRL1, KRT18, HSD11B1, SARNP, NAGK, UTP15, SSC4D, ANKRA2, HMBS, TCAIM, CD163L1, SDR16C5, PABPN1, CFAP299, RGSL1, EFEMP2, FABP7, ERCC3, WASL-DT, RGS4, EIF3CL, LDB2, MYORG, FAM149A,
P2RY2, WBP2, IPO4, MEIG1, FBXO7, DMAP1, DCK, PRAM1, STARD10, PHLPP2, HSPA12B, CDAN1, ALG1, TXNL1, WDR7, ACKR2, NOL12, SPARC, GPR155, ARL5C, OR11A1, DLC1, LAMA4, LEMD1, FKBP15,
SLC31A1, MPEG1, B4GALNT2, APBB3, NEDD8, GMPR2, WRNIP1, AOC2, ACTR5, RAI14, MNMIP1, OR4C12, CHEK2, OR4D2, HNRNPC, SCIMP, MYOF, NDUFA3, ZKSCAN4, RASSF9, PIGM, MRPS35, ASB2, CMTM2, PPEF2,
JMJD1C, AURKAIP1, CD109, ADTRP, RPS11, GPR160, TMEM205, CCDC159, ASPDH, FMR1NB, TSPAN14, CD24, LRIG2, SLC25A23, ESD, NFKBIL1, PROC, CATSPERZ, LRRC26, DYDC2, NDRG3, OCLN, ABCG4, TRIM72, TEPSIN,
TMEM147, HMGN3, DCT, VXN, OR6F1, DCST2, FAM156A, MYO10, CACNA1H, ZNF561, CSMD2, ACTRT2, VCAN, CRYBA4, TEDC1, SDR9C7, PCDHB14, FRY, TMEM50A, SCRN2, SF3A1, GPR33, TMOD4, MIEN1, TNP1,
RAPGEF4, OR5AP2, SIGLEC1, AGXT2, DMAC1, SYSRN, SNCB, HCRT, FOXP1, SCGB1A1, HOXB3, DSCAM, KIR2DL4, LY96, CERS6, GFPT2, FFAR4, SLC29A3, ABCC1, PTPN13, ZSCAN2, ASPG, DEPDC1B, GOSR1, TRIM63,
CUTA, ALKBH8, POU6F2, BRMS1L, HGSNAT, NUDT11, ZCWPW2, MRPL37, CLRN2, DPT, TCERG1, ZNF428, TIMM22, TLR2, ITGA6, ATP2C2, CNN2, NSMCE3, NANP, BATF2, SLC7A6OS, HES7, PRMT7, NINL, MRGPRG,
B3GALT5, FAM234A, LRRC7, UGT1A1, AIPL1, PRMT1, DNAJC5B, KYAT3, DRD3, ELP6, DPP10, PLK4, INAFM2, EPB41L5, OR56B1, CSTL1, SLITRK5, FCER1G, TAAR5, PADI6, CFI, MAP3K15, TMPRSS15, SELENOI, ZNF180,
SLC22A1, EFCAB10, PCDHGA2, KDF1, DKK3, FAM110A, CCDC74A, THG1L, SLC39A10, KCNK2, GDPGP1, UBA52, CIB1, NKPD1, CBX5, KCNK5, OVOL1, TEX11, CCDC178, GRTP1, TMIE, PDE1A, PLB1, GPR15LG, TMEM203,
TTC33, TMEM44, PLPBP, OR9A2, TANK, ANKIB1, TBX19, IL7, PSME2, SLC60A2, SCN9A, GPM6A, ANKRD53, GIGYF1, MEAK7, RAB28, CTDP1, SENP2, AGTR2, ST3GAL6, ACY3, ABCG5, STING1, TTC22, UBE2L6,
OPRD1, CCNG1, TFF1, VWCE, MYL10, LTBP4, SERPING1, DYNLRB1, CAPN11, NUMA1, LRRC51, SELENOP, KRTAP4-1, PSMD6, IL38, KCNC1, SNX31, DDX59-AS1, OR9Q1, ZNF541, PARS2, CREB3L4, NRP1, GSTO1, RPS6KA6,
GOLGA8B, ARL17B, RAB5A, MAGEB16, SNX24, OTUD5, ZMYND15, SIX1, PRPS1L1, UBE2S, SLC26A9, ZNF266, OR2A2, LXN, ROGDI, ENPP3, SLC1A3, PCLAF, SMIM13, CPB2, OR8D4, APOC2, FAM13C, MRPS27, PTCD2,
CBY2, SLC25A2, PRDM5, PDSS1, TNFAIP1, IFT20, PCDHB1, TBC1D2, CEP164, DPH1, TJP3, OSBPL1A, TIMCC, ZNF358, OR4F6, CAPN3, ZDHHC3, PSMD5, EXOSC7, CCDC150, TRAF7, NR4A1, OR14J1, TK1, AGPAT4,
AFMID, SH3RF2, ESR1, GAPDH, IRAK2, PLVAP, HTR2C, POLI, SPATA6L, KLRD1, PRRG2, RMI2, TRIM10, IFNLR1, LONRF3, HNRNPH2, HINT3, A1CF, SCIN, OR5I1, RAD9B, PCDHGA7, PREX1, BMERB1, OPN4,
AMPD3, NDUFB5, ASGR1, ARPIN-AP3S2, VTCN1, IL4, CXCL9, TAS2R3, ANKRD13D, GPR39, IFI35, TNNC1, MS4A8, SMG8, FYRD1, NUP133, ELMO1, FMOD, CWF19L1, SAXO1, PPM1H, ARX, GPR146, CBLIF, VRTN,
KRT6C, DHX8, PRDM10, OR13C8, SIN3B, FRMD4A, URI1, DNAJB8, KRT28, TM4SF1, ST7L, CFAP300, IPMK, PTGFR, VRK3, GNA15, LPO, OR5B2, WWTR1, DGKK, CD200R1, SHD, CDA, SZRD1, PCNA,
DPYS, SLC27A6, LBX2, WDR1, IRX6, MIURF, CHD9, DOK7, HTR4, FSTL5, PHOSPHO1, PALMD, UBE2Z, NCOR1, PIGL, AIDA, SGIP1, SH3GL3, OSBPL2, CLNS1A, S100A2, HMGCL, CNGA1, CDC6, KIF20B,
SLC6A2, NSUN7, GNG4, CCDC198, CFAP52, RABGGTA, RABL6, OSBPL11, THNSL1, NDUFA2, CCSER1, CCDC187, ZNF385A, ARHGAP28, ZC3H13, BLVRA, PMEL, CBY3, FABP3, SF3B5, STRC, OR11H7, PDK4, DHRS2, PMFBP1,
CYP1B1, OR5D3, GNG10, PLAC8L1, TRIM21, PIGY, CWF19L2, C8B, EDAR, USP39, XPO4, ITGAX, NUF2, TEF, IQCF1, SNX32, PPP4R4, TIMELESS, PCGF6, FXYD4, BCLAF3, HNRNPAB, FOXO1, BACE2, ATP5MC2,
VPS25, BBS12, TMEM207, DUOXA2, PRPF19, GPR75-ASB3, HAUS2, GPR75, OR5B21, RUSC2, SPATA45, WDR4, CLIC5, SCG3, NDUFV3, MUC13, KCNMB4, DIP2C, CCDC86, SACK1H, PCNP, CAMK2A, KCNIP1, PRR30, SLC25A3,
CPNE9, TEX35, PTPMT1, PTPN4, VDAC1, HOXA5, TGFBR1, OR51G1, GLI3, GOLPH3L, GAB3, REC8, PAIP2B, CNGA2, GBP2, PPWD1, CNN3, FABP9, BTBD6, ACSBG2, ADAMTS19, HIGD1B, LOC105378220, ATP10A, GP2,
AREG, FBXL15, BCO1, FUT9, ATRAID, CALN1, TNFSF4, ERC2, MFAP2, SBK2, NR0B1, FABP4, DAW1, CNPY4, TAF6, PUM2, OCM, SPZ1, SMG1, CAPN10, FBXO47, BCAP29, ARHGEF11, ARHGAP22, EHHADH,
CABP2, SBK1, MATK, PTPRR, MRGPRD, CDHR5, NDUFA5, ATXN7, THOC7, PCCA, NPEPL1, FHL2, CD86, CLDN18, FGF4, MGAM2, LRP12, PLAAT3, CYP1A1, OR56A4, TMEM45A, TUBA1B, FEN1, ATAT1, MLPH,
SIDT1, IL25, HS6ST2, IGSF6, EBF4, CDC45, CCDC68, PDLIM7, ZDHHC7, UFD1, STAM, NOP2, FEZ2, PIGQ, NHLRC4, ECD, CYTL1, MYOZ1, SLC16A14, EAF1, HHLA1, PTTG1IP, CLPX, FADS6, DGAT1,
PRDM12, METTL6, ACSM3, PIAS3, OR4E1, UBE2I, CNTFR, PYGL, MMACHC, RXRG, CXXC1, ZNF160, LRRC52, TCEAL7, HPDL, SCHIP1, CES3, VGLL3, UGT2A2, SLC35A4, SPCS2, DCDC2C, DAD1, KLHL40, SECISBP2L,
TNRC6A, ZBTB20, PTRH2, EPS8L2, MYCBP, AIM2, OR5V1, CALCA, MBOAT2, ADM, TIFA, SEPHS2, CTDSPL2, GSDME, FOXG1, NLRP3, CD69, PGRMC1, ACTRT1, TMEM181, OR8A1, KCNJ14, MAST3, THRSP, MTERF1,
UBASH3A, OR51D1, MERTK, SYT2, TMEM192, DPP9, GUCY2D, MYDGF, TMEM237, LDLR, AKAP8L, TMEM63A, RNF167, URM1, CRYM, POLR2E, CCDC42, PIK3IP1, ZMYM6, OR4D10, TSR3, GNPTG, USP35, CLEC4F, AQP3,
WDR83, SPAG5, RHOT2, CAND1, FABP12, ROBO4, OR5M1, MYO18A, STAB2, UGT2A3, MICOS10, CD99L2, ANKRD60, FGF3, SMIM33, SPMAP1, NUMBL, DACT2, TMEM74B, CLSTN1, CFAP97D1, CEP295NL, ARHGAP36, PPP1R15A, PLEKHA4,
AMOTL1, CCNO, ST6GALNAC2, PGAP1, ZG16B, EXOC1L, RPL5, AMTN, NUTF2, CCN6, SVEP1, LGI3, ERAS, AQP11, STAG2, FAM167A, GOT2, DEUP1, FAM90A19, CXADR, GREP1, CSDC2, USP32, DNAJC15, TMEM71,
SLC35C1, KIAA0319L, NCDN, SFXN3, SCN2A, LINC02560, ANKRD2, WAS, LMBR1, RPS19BP1, MBLAC1, KIN, ATP5F1C, MRPL20, XCL1, CD5, IGFALS, NXPH1, MTHFD1, SLC3A2, DPEP2, IZUMO2, TMEM164, SORCS2, STK38,
DNASE1, PGBD1, PAH, MCF2, ECHS1, ZNF850, NTSR1, NUDT13, KCNN4, NEK2, SLC44A4, CABP5, NT5M, OXCT1, TNFRSF14, PRR16, DDX56, PITRM1, SMIM30, CIMAP1D, ITM2B, CIITA, ZNF282, SNX19, PAX3,
PFKFB2, GTPBP10, MLST8, TMEM185A, NRM, STK38L, BRD9, TRIP13, GUCY1A1, CARD11, FEM1C, FSCN1, PGAP4, ACSM5, PKIA, CXCR3, SLC16A12, CLMP, LZTS2, ERMN, TNXB, PLA2G4F, SMTN, GNG12, PKN1,
TACC2, CD207, GALNT6, ANK2, TEX261, ANO8, PRELID3B, VCAM1, KRTAP13-2, GUCY1A2, GPR143, MPLKIP, ERN2, ZNF536, ARMC5, STX1A, IL20, OR8U3, PRKAR2B, TPI1, HNRNPL, WDR86, LRSAM1, FRRS1, MORN2,
DHX57, NPM2, CDK2AP2, SCFD1, EFHB, TIMM10, CNOT8, CLPSL2, ATP13A3, HSD17B10, UGT1A6, NPFF, ADGRL4, UAP1L1, TMEM129, TACC3, OR13C3, PPP1R9B, HAPLN2, OR52I1, MYOCD, ARHGAP26, NUDT9, ATP6V1D, TBXAS1,
TTC21B, NRDC, CDPF1, PTGES, CNGA3, DEFB132, RBM12B, CXXC5, SLC22A8, SDE2, FCGRT, SERPINE3, ZNF532, GPR157, IRGM, PLEKHM2, PCNX2, FLNA, TIMM8A, PDZD2, ATP5F1E, ITGA2B, HERC6, ZFP92, TFAP2E,
DAZAP1, ADAMTS20, JADE1, BACC1, C8G, MAP2K5, SGTB, NLN, DRC5, FAT4, LY75-CD302, TRIM40, PTX4, SPAG6, SFI1, TINCR, HABP2, CTAG1B, RAX, SEMA6A, TRPT1, NUDT22, SHANK2, ATP6V1G3, SAYSD1,
SNX6, ZNF44, CD300LB, SERPINF2, PDE6H, CDR2L, ACTR10, KDM5B, GIMAP8, NCKIPSD, ARSJ, PIGB, PIGBOS1, TMEM135, FZD4, ADH7, FRAS1, TMEM80, DEAF1, S100A9

Link: https://ncbi.nlm.nih.gov/gene/22337
